positive regulation of dipeptide transmembrane transport
Homo sapiens, Gene Ontology annotations

Any process that activates or increases the frequency, rate or extent of dipeptide transmembrane transport.

Identifier: GO:2001150
Synonyms: positive regulation of dipeptide membrane transport
Parent terms: is a positive regulation of transmembrane transport; is a positive regulation of dipeptide transport; is a regulation of dipeptide transmembrane transport
Regulates: positively regulates dipeptide transmembrane transport
Aspect: biological process
Evidence codes: IEA electronic annotation; ISS sequence or structural similarity

Genes annotated directly (2):
- SLC26A6 (solute carrier family 26 member 6): involved in, ISS
- CA2 (carbonic anhydrase 2): involved in, ISS; IEA
